decreased posterior semicircular canal size
Mus musculus, Mouse Genome Informatics, Mammalian Phenotype annotations of single-gene genotypes

small size of the posterior segment of the long bony tube of the labyrinth that is involved in the sense of balance

Identifier: MP:0003164
Synonyms: reduced posterior semicircular canal size; reduced size of posterior semicircular canal
Parent terms: is a abnormal posterior semicircular canal morphology

Genes whose perturbation gives this phenotype (6):
- Chd7 (chromodomain helicase DNA binding protein 7): Chd7<Gt(S20-7E1)Sor>/Chd7<+> PMID:17334657; Chd7<Trooper>/Chd7<+> PMID:29615807
- Efnb2 (ephrin B2): Efnb2<tm1.1Henk>/Efnb2<+> PMID:17158005; Efnb2<tm1Henk>/Efnb2<+> PMID:17158005
- Eya1 (EYA transcriptional coactivator and phosphatase 1): Eya1<bor>/Eya1<bor> PMID:18678597; Eya1<tm1Rilm>/Eya1<+> PMID:18678597
- Hmx3 (H6 homeobox 3): Hmx3<tm1Ebo>/Hmx3<tm1Ebo> PMID:9389661
- Lrig3 (leucine-rich repeats and immunoglobulin-like domains 3): Lrig3<tm1.1Good>/Lrig3<tm1.1Good> PMID:24086156
- Zeb1 (zinc finger E-box binding homeobox 1): Zeb1<Tw>/Zeb1<Tw> PMID:21980308; Zeb1<tm1.1Ajg>/Zeb1<tm1.1Ajg> PMID:21980308
